Organism: Aspergillus nidulans FGSC A4
Source: Gene Ontology annotations
Aspect: biological process
Evidence codes: IMP mutant phenotype

Genes annotated directly (4):
- ANIA_01359 (protein axl2): acts upstream of or within, IMP PMID:22651396
- abaA (transcription factor AbaA): acts upstream of or within, IMP PMID:8056325
- phiA: acts upstream of or within, IMP PMID:14599891
- ANIA_08244 (protein snaD): acts upstream of or within, IMP PMID:10821171

GO term: phialide development
The process whose specific outcome is the progression of phialides over time, from its formation to the mature structure. Phialides are specialized cells that bud from the ends of metulae on the conidiophore tip. Chains of conidia, or asexual spores, develop from the phialide tips.
Identifier: GO:0070790
Synonyms: development of secondary sterigmata
Parent terms: is a developmental process involved in reproduction; is a cell development; part of conidiophore development
